Organism: Homo sapiens
Source: Enrichr library Orphanet Augmented 2021
Set type: genes associated with a disease
Resource: http://www.orphadata.org/

Genes (102):
- ADAMTSL1 (ADAMTS like 1)
- AMOTL2 (angiomotin like 2)
- ANGPTL2 (angiopoietin like 2)
- ANTXR1 (ANTXR cell adhesion molecule 1)
- ARHGAP23 (Rho GTPase activating protein 23)
- ARHGEF17 (Rho guanine nucleotide exchange factor 17)
- BACE1 (beta-secretase 1)
- BGN (biglycan)
- C1QTNF5 (C1q and TNF related 5)
- CALD1 (caldesmon 1)
- CAVIN1 (caveolae associated protein 1)
- CCN2 (cellular communication network factor 2)
- CDH11 (cadherin 11)
- CHST3 (carbohydrate sulfotransferase 3)
- COL12A1 (collagen type XII alpha 1 chain)
- COL16A1 (collagen type XVI alpha 1 chain)
- COL1A1 (collagen type I alpha 1 chain)
- COL1A2 (collagen type I alpha 2 chain)
- COL3A1 (collagen type III alpha 1 chain)
- COL4A1 (collagen type IV alpha 1 chain)
- COL4A2 (collagen type IV alpha 2 chain)
- COL5A1 (collagen type V alpha 1 chain)
- COL5A2 (collagen type V alpha 2 chain)
- COL6A1 (collagen type VI alpha 1 chain)
- CRYAB (crystallin alpha B)
- CSPG4 (chondroitin sulfate proteoglycan 4)
- DAB2IP (DAB2 interacting protein)
- DDR2 (discoidin domain receptor tyrosine kinase 2)
- DENND2B (DENN domain containing 2B)
- DKK3 (dickkopf Wnt signaling pathway inhibitor 3)
- DOCK1 (dedicator of cytokinesis 1)
- DPYSL3 (dihydropyrimidinase like 3)
- DST (dystonin)
- EDIL3 (EGF like and discoidin domains 3)
- EDNRA (endothelin receptor type A)
- EFEMP1 (EGF-like fibulin extracellular matrix protein 1)
- EGFR (epidermal growth factor receptor)
- FAP (fibroblast activation protein alpha)
- FAT4 (FAT atypical cadherin 4)
- FBN1 (fibrillin 1)
- FBXL7 (F-box and leucine rich repeat protein 7)
- FIBIN (fin bud initiation factor homolog)
- FKBP9 (FKBP prolyl isomerase 9)
- FN1 (fibronectin 1)
- FNDC4 (fibronectin type III domain containing 4)
- FSTL1 (follistatin like 1)
- GJA1 (gap junction protein alpha 1)
- GNG12 (G protein subunit gamma 12)
- GPC1 (glypican 1)
- HTRA1 (HtrA serine peptidase 1)
- IGFBP5 (insulin like growth factor binding protein 5)
- ISLR (immunoglobulin superfamily containing leucine rich repeat)
- KIRREL1 (kirre like nephrin family adhesion molecule 1)
- LAMB1 (laminin subunit beta 1)
- LAMB2 (laminin subunit beta 2)
- LHFPL6 (LHFPL tetraspan subfamily member 6)
- LMOD1 (leiomodin 1)
- LRP1 (LDL receptor related protein 1)
- LUM (lumican)
- MMP2 (matrix metallopeptidase 2)
- MPDZ (multiple PDZ domain crumbs cell polarity complex component)
- MXRA5 (matrix remodeling associated 5)
- NAV1 (neuron navigator 1)
- NAV2 (neuron navigator 2)
- NRP2 (neuropilin 2)
- NUAK1 (NUAK family kinase 1)
- PALLD (palladin, cytoskeletal associated protein)
- PAMR1 (peptidase domain containing associated with muscle regeneration 1)
- PARVA (parvin alpha)
- PCDHGC3 (protocadherin gamma subfamily C, 3)
- PHLDB1 (pleckstrin homology like domain family B member 1)
- PLPP3 (phospholipid phosphatase 3)
- PLSCR4 (phospholipid scramblase 4)
- POSTN (periostin)
- PPP1R3C (protein phosphatase 1 regulatory subunit 3C)
- PRICKLE2 (prickle planar cell polarity protein 2)
- PRRX1 (paired related homeobox 1)
- PTPN21 (protein tyrosine phosphatase non-receptor type 21)
- PXDC1 (PX domain containing 1)
- RBFOX2 (RNA binding fox-1 homolog 2)
- RND3 (Rho family GTPase 3)
- SCARA3 (scavenger receptor class A member 3)
- SH3PXD2A (SH3 and PX domains 2A)
- SH3PXD2B (SH3 and PX domains 2B)
- SLIT2 (slit guidance ligand 2)
- SMARCA1 (SNF2 related chromatin remodeling ATPase 1)
- SNAI2 (snail family transcriptional repressor 2)
- SPOCK1 (SPARC (osteonectin), cwcv and kazal like domains proteoglycan 1)
- SRPX (sushi repeat containing protein X-linked)
- SRPX2 (sushi repeat containing protein X-linked 2)
- STARD13 (StAR related lipid transfer domain containing 13)
- SVEP1 (sushi, von Willebrand factor type A, EGF and pentraxin domain containing 1)
- SYDE1 (synapse defective Rho GTPase activating protein 1)
- THBS2 (thrombospondin 2)
- THY1 (Thy-1 cell surface antigen)
- TIMP3 (TIMP metallopeptidase inhibitor 3)
- TMEM47 (transmembrane protein 47)
- TNC (tenascin C)
- TNS2 (tensin 2)
- UNC5B (unc-5 netrin receptor B)
- WNT5A (Wnt family member 5A)
- YAP1 (Yes1 associated transcriptional regulator)

Gene list: Malignant peripheral nerve sheath tumor ORPHA:3148
